Gene set: TG(22:5(4Z,7Z,10Z,13Z,16Z)/22:5(4Z,7Z,10Z,13Z,16Z)/22:5(4Z,7Z,10Z,13Z,16Z))
Species: Homo sapiens
Database: Harmonizome dataset HMDB Metabolites of Enzymes
Link: http://www.hmdb.ca/metabolites/HMDB55085
Set type: metabolite
Association: protein-metabolite associations by manual literature curation
Measurement: association by literature curation

Genes (34):
- CPT2 (carnitine palmitoyltransferase 2)
- PNLIP (pancreatic lipase)
- DGAT2 (diacylglycerol O-acyltransferase 2)
- APOE (apolipoprotein E)
- SLC27A1 (solute carrier family 27 member 1)
- CES1 (carboxylesterase 1)
- PNPLA3 (patatin like domain 3, 1-acylglycerol-3-phosphate O-acyltransferase)
- APOA4 (apolipoprotein A4)
- CEL (carboxyl ester lipase)
- LIPA (lipase A, lysosomal acid type)
- DGAT1 (diacylglycerol O-acyltransferase 1)
- LPL (lipoprotein lipase)
- MGLL (monoglyceride lipase)
- LIPG (lipase G, endothelial type)
- LIPE (lipase E, hormone sensitive type)
- APOB (apolipoprotein B)
- PNPLA4 (patatin like domain 4, phospholipase and triacylglycerol lipase)
- MOGAT1 (monoacylglycerol O-acyltransferase 1)
- APOA1 (apolipoprotein A1)
- CPT1B (carnitine palmitoyltransferase 1B)
- PNLIPRP2 (pancreatic lipase related protein 2 (gene/pseudogene))
- APOA5 (apolipoprotein A5)
- LIPC (lipase C, hepatic type)
- MTTP (microsomal triglyceride transfer protein)
- P4HB (prolyl 4-hydroxylase subunit beta)
- MOGAT3 (monoacylglycerol O-acyltransferase 3)
- APOC3 (apolipoprotein C3)
- CPT1A (carnitine palmitoyltransferase 1A)
- CETP (cholesteryl ester transfer protein)
- PNLIPRP1 (pancreatic lipase related protein 1)
- PLB1 (phospholipase B1)
- MOGAT2 (monoacylglycerol O-acyltransferase 2)
- CD36 (CD36 molecule (CD36 blood group))
- LIPF (lipase F, gastric type)
